chloride ion homeostasis
Homo sapiens, Harmonizome dataset GO Biological Process Annotations 2025

Any process involved in the maintenance of an internal steady state of chloride ions within an organism or cell. (Gene Ontology, GO_0055064)

Link: http://amigo.geneontology.org/amigo/term/GO:0055064
Set type: biological process
Association: gene-biological process associations from curated gene annotations
Measurement: association by literature curation

Genes (10):
- SLC12A5 (solute carrier family 12 member 5)
- SLC12A8 (solute carrier family 12 member 8)
- SLC12A2 (solute carrier family 12 member 2)
- CA12 (carbonic anhydrase 12)
- SLC12A7 (solute carrier family 12 member 7)
- SLC12A3 (solute carrier family 12 member 3)
- SLC12A4 (solute carrier family 12 member 4)
- SLC12A6 (solute carrier family 12 member 6)
- SLC12A1 (solute carrier family 12 member 1)
- SLC12A9 (solute carrier family 12 member 9)
